Organism: Homo sapiens
Source: Harmonizome dataset GO Cellular Component Annotations 2023
Set type: cellular component
Association: gene-cellular component associations from curated gene annotations
Measurement: association by literature curation

Genes (8):
SYVN1, SEL1L, DERL1, DERL2, DERL3, OS9, FAM8A1, RHBDD2

Gene list: Hrd1p ubiquitin ligase complex
A multiprotein complex that recognizes and ubiquitinates proteins with misfolded luminal and membrane domains during ER-associated protein degradation (ERAD). In S. cerevisiae, this complex contains the ubiquitin ligase Hrd1p. (Gene Ontology, GO_0000836)
Link: http://amigo.geneontology.org/amigo/term/GO:0000836
